arginine-tRNA ligase activity
Aspergillus nidulans FGSC A4, Gene Ontology annotations

Catalysis of the reaction: ATP + L-arginine + tRNA(Arg) = AMP + diphosphate + L-arginyl-tRNA(Arg).

Identifier: GO:0004814
Synonyms: arginyl-tRNA synthetase activity
Parent terms: is a aminoacyl-tRNA ligase activity
Aspect: molecular function
Evidence codes: IBA biological aspect of ancestor; IEA electronic annotation

Genes annotated directly (1):
- ANIA_06368 (arginine--tRNA ligase): enables, IBA; IEA
